# eor-1 (C2H2-type domain-containing protein;Zinc finger protein)

Organism: Caenorhabditis elegans
Source: ChIP-Atlas target genes
Method: ChIP-seq peaks within 1 kb of the transcription start site, averaged over public experiments; at most 1,000 genes are listed

Genes ranked by mean peak score (1000):
tos-1, Y39E4B.6, ftt-2, hsp-1, clec-196, ubxn-6, eif-1.A, H06H21.37, egg-5, ZK1248.17, H41C03.3, iff-2, F54C9.14, tasp-1, rnf-113, K01G5.10, rpl-3, epg-9, rps-20, ekl-4, taf-12, pqn-51, K11D12.14, rpl-15, K11H12.8,
K11H12.1, cox-5A, rab-18, par-2, kbp-4, atp-2, C34E10.12, C34E10.10, rpl-35, rpl-11.2, ntl-11, ska-3, rps-12, his-37, C50F4.6, gpap-1, scpr-1, ppm-2, fust-1, rpl-12, lin-54, hsp-90, C47E8.4, C47E8.11, rps-3A,
ifet-1, tag-340, nhl-2, rfc-4, eef-1A.1, set-16, drr-2, spcs-3, K12H4.6, K12H4.5, K12H4.3, rps-28, Y41D4B.4, rps-19, hsr-9, cbp-1, Y105E8A.14, rpl-18A, cyc-2.1, Y17G9B.5, T28B8.1, mif-4, ipla-6, T27A8.7, F58D5.5,
W09C5.12, epg-7, F17E5.2, cls-2, R107.5, ins-39, sec-61.G, F32D8.7, F32D8.13, F36A2.7, rab-14, nipi-3, gei-4, cdk-7, F08G2.5, rpl-37A, bop-1, tub-2, Y71G12A.5, slrp-1, eelo-2, vps-32.1, icd-1, C56C10.7, fbxb-58,
cdc-48.1, C06A1.6, rpl-22, ify-1, sym-4, swp-1, rpl-23, Y57G11C.8, set-21, rpl-7A, lgg-2, rps-15A, polh-1, eef-1G, ctf-4, cnnm-2, R04E5.9, F53A3.7, cox-6B, nduc-2, Y71H2AM.20, puf-9, atat-2, mcrs-1, atp-1,
vha-8, C17H12.2, tent-5, bet-2, zfp-3, rps-23, dpm-3, rab-7, mex-1, W03C9.5, ztf-7, tra-3, dld-1, nspg-9, sdha-1, rpn-3, hsp-110, ndk-1, cert-1, wip-1, larp-1, Y105C5A.1, dpy-23, mrps-7, Y57G11C.3,
eef-1A.2, sec-15, C28G1.2, F07H5.13, F02E9.5, zip-2, trap-2, ile-2, dnj-13, F54D5.9, C26H9A.3, wshc-2, fdx-2, mig-5, cct-1, mdt-19, apb-1, C34C12.8, eef-2, clsp-1, mtm-3, Y59A8B.24, cct-8, Y55F3AR.2, rsp-2,
rsp-1, epn-1, ppm-1.A, npp-14, mog-4, cel-1, prp-8, bath-42, attf-2, F09G2.2, snr-4, ZC506.1, Y62E10A.3, Y18D10A.4, eef-1B.1, aco-2, F16B12.6, ZK1290.5, rpl-28, rpb-3, pas-4, mrpl-49, eif-3.C, zfyv-19, ins-13,
fkh-7, xbp-1, fzr-1, lam-1, W03F8.4, icd-2, pfd-1, Y105C5A.1272, Y105C5A.1268, F01G4.6, serp-1.1, hsp-16.41, hsp-16.2, mans-3, imb-3, tim-1, Y75B8A.23, crh-1, F56C9.10, nhr-104, R11E3.1, Y80D4G.2, mekk-3, rpl-6, C33A11.2,
hda-6, F41H10.4, rps-4, otub-2, hrpa-1, Y43B11AR.3, nra-3, nhr-1, cup-14, ndub-8, elk-2, rps-15, F36A2.9, F47D12.9, vig-1, gldi-8, malt-1, dnj-9, ceh-38, ZC13.1, let-70, klc-1, atg-7, C04A11.5, hlh-11,
rpl-5, col-38, rpsa-1, rbg-3, dnsn-1, akt-2, cmtr-1, C24H12.4, B0393.8, bag-1, hmgs-1, atg-9, F25B4.4, tomm-20, F13C5.2, nfki-1, F20D12.12, rpb-11, W01G7.4, asb-2, Y94H6A.3, C03A3.2, unc-16, ZK1098.12, cct-7,
T10B5.4, C27C12.4, C27C12.1, rab-5, nmat-2, set-4, rps-10, tmem-39, mig-38, F40F11.3, tmed-10, srz-32, gst-27, gst-26, K08D8.6, K08D8.1, F22F7.7, T26A8.4, pdtf-1, wwp-1, ntl-2.1, lnkn-1, chd-7, famh-136, let-526,
F48C1.3, F13H8.2, sco-1, C01F1.6, rml-4, lin-7, Y54G11A.9, Y54G11A.17, elof-1, usp-4, klp-13, syd-2, hex-3, fbxb-85, tmie-1, drap-1, aagr-3, wrt-5, top-2, pcn-1, npp-3, cye-1, pqn-59, lgg-1, edc-4,
imp-2, enpl-1, spc-1, eif-3.B, F17C11.4, vps-60, F41E6.15, snrp-40.1, F08G12.3, rps-27A, wapl-1, htz-1, eel-1, vha-12, hat-1, clec-9, atp-3, M03C11.3, F27C1.2, npp-12, T23H2.3, cpsf-1, oga-1, ttc-7, ddp-1,
uggt-1, unc-108, C14A11.9, ccar-1, nhr-48, fau-1, rpl-39, C26F1.3, F44E5.4, R04F11.5, R04F11.2, rme-4, spas-1, scpl-3, mtx-1, dnj-12, nra-2, lin-53, Y71H2AM.3, rsp-6, C33H5.13, mrck-1, wdr-23, ndab-2, miz-1,
tag-65, ccz-1, hsp-16.49, hsp-16.11, hsp-16.1, rpl-31, ran-1, agt-2, acs-2, sac-2, dkc-1, F09E5.3, sir-2.2, rps-24, frm-5.2, czw-1, T07A9.14, unc-112, sti-1, hsp-60, Y22D7AL.10, ubql-1, rpl-36A, pdi-3, nuo-1,
nbs-1, C09H10.4, ruvb-2, cebp-1, T22D1.18, vps-22, C27F2.9, lig-4, akap-17A, clk-2, C07H6.2, sms-2, simr-1, seip-1, cept-2, arr-1, C06A5.3, tbc-14, F19B10.1, eat-16, rps-16, mut-15, fib-1, Y73F8A.26, vha-1,
sqv-3, F22D3.4, unc-40, unc-14, npp-7, R13A5.7, C37C3.9, C37C3.2, C37C3.18, ubc-7, pdi-6, mek-5, K10C3.4, C37A2.8, maa-1, ceh-20, C18D11.3, T02E1.2, ucr-2.1, nmat-1, cyc-1, kin-19, chmp-7, rpl-41.2, rpl-41.1,
nhr-32, gnrr-1, frm-10, mdt-6, Y57E12AL.6, Y57E12AL.1, crt-1, ZK1053.2, dyci-1, cct-6, alh-9, Y43F8B.2, pqn-21, pbs-1, K08D12.3, H05C05.2, K02A6.3, tba-1, cox-5B, sta-1, hpr-17, aak-2, Y39B6A.43, F32A11.1, C18B2.4,
rps-17, prel-3, epg-6, vha-15, sor-3, F21C10.10, rbr-2, ash-2, nosr-1, Y57G11C.1130, mcm-3AP, sgt-1, rpl-13, btbd-10, plrg-1, eor-1, sqd-1, set-26, tsr-2, rps-27, picd-1, trap-3, sec-61.B, rsl-24D1, F48A11.4,
pph-4.1, misc-1, lst-4, Y75B8A.31, B0432.10, lin-23, C36E6.2, prp-19, emb-1, K10D2.5, rpl-13A, dnj-11, R11.4, lias-1, F38A5.2, C09B7.2, T28B11.1, tba-2, F46H5.2, C47B2.2, pabp-2, mev-1, marc-3, ced-9, pkhm-2,
T07C4.12, vps-72, C17E4.11, dpy-27, rcat-1, syf-2, K04G7.1, ucr-2.2, lin-9, trap-1, rae-1, meic-1, nsf-1, adr-1, cgh-1, C07H6.9, sap-140, rpn-9, T06D8.9, rpt-2, haf-3, aps-1, F57A10.2, C53C11.4, klp-6,
csb-1, F53H4.4, rsp-7, lact-3, dpy-22, snu-13, F53C11.5, cpt-2, T07E3.4, C08F8.9, srv-21, mbk-1, pir-2, vps-39, mbf-1, Y87G2A.18, Y87G2A.1, nse-4, din-1, C18B12.4, rplp-1, phb-1, jtr-1, Y77E11A.7, rpl-27A,
pdhk-2, srh-2, rpn-2, glit-1, dnj-14, H06H21.8, C23G10.7, hrpu-1, pqn-70, rsp-4, ndx-6, mrpl-45, fipr-17, dhs-25, Y48A6B.3, Y119D3B.12, D1005.4, D1005.10, mdt-26, ift-43, fut-3, crh-2, ahsa-1, F39E9.14, C01G10.7,
grk-1, cdc-6, acin-1, F19C6.2, C36B1.9, nhr-49, hrpf-2, bli-6, nrde-2, atad-3, vps-51, lin-36, lin-35, immt-1, enee-1, spcs-2, mrg-1, mrpl-55, spk-1, rheb-1, B0464.9, tbb-1, rib-2, acy-1, rps-3,
sna-3, sri-5, rsr-1, F58F12.1, unc-11, sre-47, mrpl-37, lin-38, EGAP1.1, F40F4.7, E01G4.3, oaz-1, egl-21, wts-1, vbh-1, unc-58, mrpl-17, Y54E10A.6, T20F10.2, tag-30, let-92, ech-2, atm-1, F56C11.3, let-630,
hcp-6, F44E7.4, tmem-107, rps-26, mak-2, rpl-21, mpdu-1, glr-6, F38E1.6, tspo-1, C14B9.10, rpl-17, nhr-47, dnj-19, aps-3, Y48G8AL.7, epc-1, Y39G8B.2, Y111B2A.12, C55C3.8, zip-4, pqn-20, nol-58, rplp-2.1, etfm-1,
tif-1A, sec-3, gmps-1, cap-2, rbg-1, plp-2, K02D10.8, prx-1, mgrn-1, rpl-34, ppm-1.H, pcmd-1, nol-10, dhhc-7, cec-5, twf-2, pck-2, cdk-11.2, F10D7.5, rbm-39, pola-1, nrde-4, hmg-1.2, atg-3, Y47D3A.1,
C06A6.2, psd-1, hsp-3, gcy-33, cpr-9, C15H9.5, tbc-11, pifk-1B, arrd-19, F35F10.1, mrps-21, jmjd-1.2, hst-2, F29B9.11, tiar-1, smgl-2, Y37E11AM.2, lelo-4, C18A3.10, F02C12.3, sumv-2, smu-1, pafo-1, Y61A9LA.10, F54D11.4,
C55A6.7, tram-1, swsn-3, C24F3.2, ubc-25, hsp-12.3, egl-30, azin-1, F38E11.9, C53H9.4, sec-61.A, rps-18, F32D8.5, F32D8.4, F32D8.14, copb-2, cnk-1, rpl-10a, Y71F9AL.9, nfya-1, lsd-1, ckk-1, Y57G11C.5, K01A2.10, xnd-1,
madf-11, cnt-1, osgn-1, wdr-37, usp-3, rps-6, met-1, kin-29, gtbp-1, glt-3, K08F4.3, mstr-1, C43E11.12, ppm-1.G, dagl-2, alh-11, T17H7.7, lin-59, lrk-1, nol-56, mfsd-13.1, imb-1, allo-1, clc-23, Y41D4A.6,
Y41D4A.4, rund-1, mask-1, hgap-2, Y71A12B.12, daf-14, phip-1, cmk-1, cids-2, tre-1, pinn-1, nhr-142, lin-13, dad-1, F44E7.9, panl-3, arl-5, trp-2, tbc-10, sucl-1, C34B4.2, C06B3.7, C06B3.6, rpl-4, B0041.8,
unc-37, sel-10, rme-1, myrf-2, mpz-5, swsn-6, rbc-2, perm-3, arf-1, ndua-8, Y54F10AM.15, tin-9.2, sec-16A.2, exos-4.1, dli-1, Y39G10AR.11, tmbi-4, rbm-12, pcaf-1, ego-2, dhhc-3, Y53H1C.3, Y106G6D.5, T26G10.1, lec-3,
F17H10.1, smg-8, pqn-39, egl-17, K04B12.2, mboa-7, git-1, siah-1, pde-4, aakg-5, memb-1, mai-2, B0546.4, ubc-6, trf-2, coh-1, aka-1, rbg-2, maph-1.1, atg-16.2, T22C1.12, wht-3, har-1, gex-3, algn-5,
abhd-5.2, Y45G5AM.9, supr-1, fbxa-90, efl-1, dnj-28, Y34D9A.8, F54D5.7, sdc-2, myrf-1, lbp-9, F38A1.8, npp-13, metl-1, ngat-1, F44E5.5, rpt-4, rpl-38, pqn-87, nfyc-1, brc-1, acs-19, hrpu-2, swsn-7, mdf-2,
ipla-2, nduv-3, kle-2, C29E4.12, sld-2, mrpl-28, larp-5, mrpl-12, clu-1, prp-40, Y39A1A.22, Y39A1A.21, Y39A1A.20, C09E9.1, npp-18, pigm-1, B0491.6, nasp-2, C50B6.3, pab-2, B0284.3, citk-1, fbxl-2, unc-80, taf-3,
sftb-1, eor-2, W05H12.4, R10E4.1, C01A2.1, ubq-2, rpl-14, frg-1, ZK1010.2, F28C10.3, snt-4, D2005.4, D2005.3, Y25C1A.8, R12E2.13, F55A11.6, vps-37, spin-4, rsp-3, gpa-7, cec-1, B0511.11, mif-3, his-68, his-67,
cts-1, alg-5, phm-2, F13G3.10, nhr-35, hel-1, Y44A6C.1, T10E9.8, T10E9.2, C26D10.4, rps-21, hrpk-1, hmg-11, clec-140, T05A7.6, nos-3, lin-66, klp-18, cogc-2, Y53C12B.1, K04F10.7, F40B5.2, unc-23, txdc-9, ttc-4,
rgs-6, popl-1, npp-20, mrps-17, gmeb-1, cdc-14, bmy-1, Y97E10AR.1, F09E5.11, C17G10.13, C17G10.1, thoc-5, nduf-2.2, jun-1, dlc-1, Y48C3A.20, pole-3, xrep-4, cey-2, M04B2.4, K04C1.2, F13E6.1, rpa-2, acdh-9, T07F10.3,
F28A10.13, W09G10.9, T13G4.4, K08F11.1, npr-23, K10B2.4, spr-1, snap-1, his-62, his-61, cox-4, rgef-1, nac-3, unc-116, phb-2, C16D2.1, C09H10.5, rps-9, lsm-1, H18N23.2, F09C8.2, nhr-256, eat-6, wdr-83, D2096.7
